Organism: Sus scrofa
Source: Gene Ontology annotations
Aspect: biological process
Evidence codes: IEA electronic annotation

Genes annotated directly (1):
- NDC80 (NDC80 kinetochore complex component): involved in, IEA

GO term: G2/MI transition of meiotic cell cycle
The cell cycle process in which a cell progresses from meiotic G2 phase to M phase of meiosis I.
Identifier: GO:0008315
Synonyms: meiotic cell cycle G2/MI phase transition; meiotic G2/MI phase transition; meiotic G2/MI transition
Parent terms: is a meiotic cell cycle phase transition; is a cell cycle G2/M phase transition; is a meiosis I cell cycle process
